# lethal congenital contracture syndrome 11

Organism: Xenopus tropicalis
Source: Alliance of Genome Resources disease annotations
Evidence codes: IEA electronic annotation

A lethal congenital contracture syndrome characterized by multiple flexion and extension joint contractures resulting from reduced or absent fetal movements that has material basis in homozygous or compound heterozygous mutation in the GLDN gene on chromosome 15q21.

Associated genes (1):
- gldn (gliomedin): implicated via orthology, IEA based on GLDN (Hsa)

Identifier: DOID:0061267
Synonyms: LCCS11; lethal congenital contracture arthrogryposis-11
Parent terms: is a lethal congenital contracture syndrome
